Transcription factor: ZNF581 (zinc finger protein 581)
Species: Homo sapiens
Database: ChEA3 tissue library, osteoblast
Content: genes co-expressed with the factor in samples of this tissue

Co-expressed genes (300):
RPL18A RPL36 RPS11 AIP RPS15 RPL13A RPP25L UBXN1 RPL10A RPL18 EIF3G RPLP2 NTHL1 RPS16 RPS29 RPL35A TUSC2 ATP5MC2 RPS10 RPL15 PNKD MVB12A GALK1 RPS5 MRPL45
RPL21 IGBP1 CUEDC2 RPL24 NUDT5 RPL35 ZNF511 RPL29 COX4I1 RPS8 APOC1 RPS28 RPL19 FAU PHPT1 RNASEH2C GFER RPL27 RPL27A EEF1D RPL23AP42 VAMP5 TRMT112 RPS9 SNRPD2
CNFN PSMB9 POLR1D CARHSP1 NTPCR PLAAT4 USE1 COX5B PFDN5 RPL13 MRPL11 MPND BOD1 ELP5 NOP53 ECSIT RPL13P12 POLR2J4 CDKN2A RPS14 RPL12 MRPL41 NDUFA3 POLR2F NOSIP
EXOSC5 PIH1D1 STK16 MRPL43 ISG15 XTBD1 RPS25 MACROD1 CYBA SUPT4H1 NUBP2 ZMAT5 ATP5MG JAGN1 NDUFB11 PQBP1 RPS13 RGS10 KHDC1 DMAC1 RPS6 PSMB8 CUTA TRAPPC2L RPS7
EIF3H RPL38 FDXR RPUSD3 THAP7 RNF5 TM7SF2 GPX1 MRPL28 UBALD2 ACOT8 MRPL2 SNAPIN GAMT NCBP2AS2 STOML2 SCAND1 MRPL52 RPS18 MRPS34 NAXE DEFA1 RPL14 COMMD4 PSMB3
PHF5A MIF RPL28 ISG20 RPL5 LYRM4 UQCRQ PSME2 AC010970.2 PSMB10 RPL37A FAM241B RPL8 GSTP1 RPS21 NDUFA13 H2AJ TMEM14C SLC50A1 MRPL22 IFI27 COA3 UBTD1 MRPL46 RPL34
UQCC2 TRAPPC5 GEMIN7 ZNHIT2 TMEM18 POLR2H MRPL12 MRPS11 HSCB UCK1 THYN1 NDUFB9 GET3 ISCA2 HEXIM2 THG1L PIN1 GADD45GIP1 MRPL21 MRPL34 NAT14 IFI35 RAMP2 ECI1 NHP2
MRPS26 POLR2L NME2 STARD10 HIGD2A NDUFB10 MRPS15 MRPS24 FSD1 MYL6B PEX39 ATP5MF RPL9 ELOB CMBL RPS3 RPS20 PRDX2 COX5A OASL NDUFA11 RPL32 BID AURKAIP1 NDUFS3
TPT1 STX8 MRPL10 UQCC3 ATP5MC1 PSMA6 SLC68A1 TARBP2 NDUFS8 OVCA2 CLNS1A DCXR ASRGL1 SAC3D1 MRPL16 MRPS18B CYC1 NSMCE1 GPR87 ENHO CSF2 NAA38 SF3B5 C19orf53 TCEAL7
UBA52 ECSCR ARL2 DGUOK PHYHD1 SCNM1 RPS2 ARL6IP4 EXOSC7 B9D1 EMC9 TMEM106C CIDEA POLE4 CHMP5 VNN2 ERH PSPHP1 CHEK2 AC241585.1 GPANK1 RPS15A COX6A1 LSM2 NDUFAF3
MRPS23 FBL MRPL23 RPS26 BAD GPSM3 COX8A RPS19 RPL30 RPL7A MRPS18A PTTG1 POLR2I PDRG1 LCE1B ISY1 DRC12 COMMD1 RGS14 PHF19 BTF3 CIB2 MRPS12 SDHAF1 EEF1B2
PHB2 AC012314.1 AC012314.2 AC012314.3 AC012314.4 AC012314.5 AC012314.6 PSMB6 MZT2A TSFM CENPM CHCHD2 HCFC1R1 DNPH1 DGCR6L CCDC63 COPS9 COA4 RPSA SMIM26 COX7A2L STRA13 CIAO2A ZNF524 SDHAF4
